# NFIB (nuclear factor I B)

Organism: Homo sapiens
Source: TFLink, small-scale evidence

Targets (4):
- CDKN1A (cyclin dependent kinase inhibitor 1A): chromatin immunoprecipitation assay, inferred by curator [GTRD, TRRUST]; PMID 29087512, 17130157, 27924024
- MBP (myelin basic protein): inferred by curator [TRRUST]; PMID 1699939, 29087512
- PRG2 (proteoglycan 2, pro eosinophil major basic protein): inferred by curator [TRRUST]; PMID 1699939, 29087512
- WFDC2 (WAP four-disulfide core domain 2): inferred by curator [TRRUST]; PMID 17511965, 29087512
